PMC10279693-41389 2023 477 MOESM3 ESM.xlsx-N MYC-WDR5-DMSO-overlap Peaks a-Unnamed 14 MYC
Homo sapiens, Enrichr library Rummagene transcription factors

Study: PMC10279693
Set type: gene sets mined from supplementary tables of open-access papers
Resource: https://rummagene.com/

Genes (364):
PRPF3 DDX55 ERP29 ZC3H11B GNGT2 TPTEP2-CSNK1E ZNF667 RPL36A GLRX2 EIF4G1 POGK DDX12P HNRNPDL RPIA DNAJB12 GNL1 SNRPA CDK4 DHX35 KIF18B HEXA SNRPB HEATR6 CCT5 SARM1
VPS33A PRAM1 RPL7L1 AHCY EIF3D OGT RPL9 YWHAE PYCR2 XPO5 GABARAP LIN52 TRMO DENND6A DDX1 M6PR TMEM18 DRC8 SPPL3 PTPN2 PUM1 UNK TARBP2 CDIP1 SEPTIN9
SOX12 AKAP10 DYNLT2 GET4 SOCS5 KDM3A FAM133B DCPH1 NBAS WDR36 STMP1 ATXN2 E2F3 FDXR TIMCC RPL27 NUP35 CNTLN SEC31A IRAK1BP1 PRCD POLR1E ETAA1 DTL RPL15
SDC1 RITA1 CUL9 HILPDA RPS18 UBE2Q1 CUTA LUC7L2 GABPB1 RPL3 TMEM17 ANKRD12 RAD9A NEURL2 MTX1 AKAP12 RAB11A CSNK1E KLHL12 HIRIP3 TUBA1B RAD52 CRY1 RBM39 FBXO5
DNMT1 SIRT1 CLCN7 MCM3 CTIF PPP2R2A ARMC5 EEF2 MCM7 NMNAT2 PI4KA WASHC2A AFF4 ANTXR1 ZNF326 SLC38A1 ASNS UNG RPL37 HDAC2 RPL23A LAMP1 ZFP62 NUDCD3 DDX5
NPTN SNRPE RPL7A KATNAL1 NFE2L1 SRSF7 SRSF11 KCNB1 RBL1 TOMM20 FAM174C CTU1 DDX3X RPS15A AAMP HARBI1 ZNF250 BATF3 SERBP1 RPS24 TRA2B DPY30 NME1 CIART RPL6
CD300LB RPL13 AATF MPHOSPH9 GTF2H1 GAPDH COA7 RPL32 LUC7L3 EPC1 COMMD4 COPS7A DCP1A SREBF1 POU2F1 CDC7 RPL24 RPL18 RPL29 KPNA2 COA4 RPS2 MARCHF8 BOLA1 PRPF39
LDHB FASN PNKP ATF3 EIF2D WFIKKN2 CSNK1D ZC3H8 RPL12 CCT7 IQCH SF3B3 RPUSD4 OLA1 E2F6 DDX39B HNRNPH3 ELOB SNRNP35 ZBTB45 PA2G4 SPNS1 MYT1L AEN ATXN3
SETD7 ARHGDIA XKR9 APEX1 ARHGAP1 ZNF687 ZSCAN5A STT3B CAND1 MRPL27 GBA1 NLN TAOK2 ATG3 DDX42 SEH1L RPL34 PPP2R3C MATR3 RPS15 FAM133A BAX RPL35A DFFA PUM2
EIF2B1 TMEM94 XRN2 GLYR1 FOXK2 NCOA7 SUMF1 EIF4A2 RNH1 NARF RFX3 DDX31 DDX11 NUP62 POLR1A RPL31 ZSCAN5C LRATD1 CNIH3 WASHC2C PRDX4 RPL36 RPS3A PLA2G1B SPEN
PRMT6 TUSC3 AKIRIN2 ELF1 NAP1L1 ZNF292 ZC3H11A PRMT1 MDM2 NPM1 UBE2I USP1 SKA2 SSRP1 PPIB DOK1 ENAH NUCLEOLIN RRP1B OSBPL8 RPL7 EPC2 NCOR2 RPS12 CEP162
AGPAT5 RPS8 RPS14 NAB2 SEC14L1 CNRIP1 SBK1 AHSA1 CDC27 DYNC1H1 PPP1R9B NACA KDM4C POLR3C PRKAR1B CLN3 DVL2 CCT4 PRRC2A PSME3 FAF1 PTPRO EFNA3 RPL10A MCM4
TDG RPL22L1 BYSL TLE3 ARNT2 RPL38 MYCN KLF9 BLOC1S1 BRD2 CLTC CTTN RXRB RNPS1 SEMA4C TXN SRSF3 RSL24D1 NDUFS3 ZSCAN5DP RPS10 NUP205 PMVK SGO1 ZCCHC7
NOL8 SYNCRIP EXO1 DHX40 CNN3 CALM2 RPL17 RPS7 MRPL48 DDX11L8 AMDHD2 ZNF507 ZSCAN5B RPL37A HNRNPK NUP155 WARS2 GRN SRSF1 NUMBL RPL23 ZZZ3 RPL37AP8 CBX5 ABCB6
SOCS2 RPL4 ABCF1 CACYBP SYNRG LSM3 RPL5 RPL26L1 ILF3 NADK2 KAT5 RPL26 RPS6 APTX
